Organism: Homo sapiens
Source: Harmonizome dataset GO Biological Process Annotations 2025
Set type: biological process
Association: gene-biological process associations from curated gene annotations
Measurement: association by literature curation

Genes (18):
DZANK1 BBS4 USH1C CRB2 SAMD11 CEP290 TH VEGFA SAMD7 RPGRIP1L TULP1 MAPRE2 NRL POC5 RPGRIP1 RORB MYO7A THY1

Gene list: eye photoreceptor cell development
Development of a photoreceptor, a sensory cell in the eye that reacts to the presence of light. They usually contain a pigment that undergoes a chemical change when light is absorbed, thus stimulating a nerve. (Gene Ontology, GO_0042462)
Link: http://amigo.geneontology.org/amigo/term/GO:0042462
